Phenotype: hermaphrodite gonadal lineage variant
Species: Caenorhabditis elegans
Database: WormBase phenotype annotations
Description: The descendants of a gonadal precursor cell exhibit altered developmental programs in the hermaphrodite compared to their counterparts in control animals.
Identifier: WBPhenotype:0000837
Parent terms: is a gonadal lineage variant
Child terms with annotated genes: Z1 hermaphrodite lineage variant (1); Z4 hermaphrodite lineage variant (1)

Genes whose perturbation gives this phenotype (4):
- gon-2 (LSDAT_euk domain-containing protein;Transient receptor potential channel): (allele) WB:WBVar00241086
- cki-1 (Cyclin-dependent kinase inhibitor 1): (RNAi) WBPaper00006209
- gon-4 (GON-4-like protein): (allele) WB:WBVar00144879
- tra-1 (Sex-determining transformer protein 1): (allele) WBPaper00031485

Further genes annotated to more specific terms (1):
- tcl-2 (T-cell defective protein 2)
